Organism: Homo sapiens
Source: Harmonizome dataset CORUM Protein Complexes
Set type: protein complex
Association: protein-protein complex associations from curated complexes
Measurement: association by literature curation

Genes (13):
- BRCA1 (BRCA1 DNA repair associated)
- POLR2A (RNA polymerase II subunit A)
- POLR2B (RNA polymerase II subunit B)
- POLR2C (RNA polymerase II subunit C)
- POLR2D (RNA polymerase II subunit D)
- POLR2E (RNA polymerase II, I and III subunit E)
- POLR2F (RNA polymerase II, I and III subunit F)
- POLR2G (RNA polymerase II subunit G)
- POLR2H (RNA polymerase II, I and III subunit H)
- POLR2I (RNA polymerase II subunit I)
- POLR2J (RNA polymerase II subunit J)
- POLR2K (RNA polymerase II, I and III subunit K)
- POLR2L (RNA polymerase II, I and III subunit L)

Set: BRCA1-core RNA polymerase II complex
Link: http://mips.helmholtz-muenchen.de/genre/proj/corum/complexdetails.html?id=2686
